Organism: Mus musculus
Source: RegNetwork

Targets (6):
Cers2, Esrrb, Gtf2e1, Kdm5d, Pdlim4, Tfcp2l1

Regulator: Zbtb9 (zinc finger and BTB domain containing 9)
